Organism: Xenopus tropicalis
Source: Xenbase phenotype annotations

Genes whose perturbation gives this phenotype (1):
- hpse2 (heparanase 2 (inactive)): morpholino injection PMID:24691552

Phenotype: abnormal neuron projection morphology
Any unspecified morphological anomaly of the neuron projection, such as, for example, abnormal shape or colour.
Identifier: XPO:0141286
Synonyms: abnormal morphology of neuron projection
